ELOB (Homo sapiens): relations recorded in curated interaction databases

ELOB interacts with AAR2 (BioGRID) [PMID 28515276]; ADRM1 (BioGRID) [PMID 35831314]; AHCY (BioGRID) [PMID 35831314]; ALG3 (HPRD) [PMID 17636018]; AMBRA1 (BioGRID) [PMID 25499913, 27875637, 30166453, 31253590]; AMN1 (BioGRID) [PMID 31253590]; ANKRD9 (BioGRID) [PMID 30293565, 33961781]; AP1S1 (BioGRID) [PMID 26344197]; APC2 (HPRD) [PMID 11739384]; APPBP2 (BioGRID) [PMID 18187417, 31253590]; ARAF (BioGRID) [PMID 29777862]; ARHGAP39 (BioGRID) [PMID 32203420]; ARIH1 (BioGRID) [PMID 27565346, 31253590, 35831314]; ARIH2 (IntAct/BioGRID) [PMID 24076655, 31253590, 35831314]; ARL8A (BioGRID) [PMID 11994304]; ARNT (BioGRID) [PMID 20049704, 24981860]; ASB1 (BioGRID) [PMID 18187417, 24337577, 31253590]; ASB10 (BioGRID) [PMID 24337577]; ASB11 (BioGRID) [PMID 31387940]; ASB12 (BioGRID) [PMID 24337577]; ASB13 (BioGRID) [PMID 24337577, 31253590]; ASB14 (BioGRID) [PMID 24337577]; ASB15 (BioGRID) [PMID 24337577]; ASB16 (BioGRID) [PMID 24337577]; ASB17 (BioGRID) [PMID 24337577].
ELOB interacts with ASB18 (BioGRID) [PMID 24337577]; ASB2 (BioGRID/HPRD) [PMID 15590664, 19300455, 21119685, 24044920]; ASB3 (BioGRID) [PMID 18187417, 24337577, 31253590]; ASB4 (BioGRID/HPRD) [PMID 17636018]; ASB5 (BioGRID) [PMID 24337577]; ASB6 (IntAct/BioGRID) [PMID 21145461, 24337577, 28514442, 31253590]; ASB7 (BioGRID) [PMID 24337577, 31253590]; ASB8 (BioGRID) [PMID 12559969, 24337577, 31253590, 33961781]; ASB9 (IntAct/BioGRID) [PMID 20302626, 23806657, 23837592, 24337577, 28514442, 31253590 and 1 more]; ATG16L1 (BioGRID) [PMID 30196744]; BAP1 (BioGRID) [PMID 35446349]; BCL2L11 (BioGRID) [PMID 19622774]; BRD4 (BioGRID) [PMID 32416067, 33567268]; CAPZA1 (BioGRID) [PMID 35831314]; CAPZB (BioGRID) [PMID 35831314]; CBFB (IntAct/DIP/BioGRID) [PMID 23333304, 24402281, 31253590]; CDC42 (BioGRID) [PMID 22863883]; CDC73 (IntAct/BioGRID) [PMID 26496610, 31253590]; CDK8 (IntAct) [PMID 29568061]; CDKN2A (BioGRID) [PMID 33504946]; CEBPE (IntAct/BioGRID) [PMID 20211142]; CELF2 (BioGRID) [PMID 31253590]; CFTR (IntAct/BioGRID) [PMID 17110338, 26618866, 29924966, 31324722]; CHI3L2 (BioGRID) [PMID 31253590]; CISH (BioGRID) [PMID 16961462, 31253590, 33961781].
ELOB interacts with CNPY3 (BioGRID) [PMID 31253590]; COMMD1 (BioGRID) [PMID 35831314]; COP1 (BioGRID) [PMID 19295130]; COPS2 (BioGRID) [PMID 31253590]; COPS3 (BioGRID) [PMID 19295130, 31253590]; COPS4 (BioGRID) [PMID 19295130, 31253590]; COPS5 (IntAct/BioGRID) [PMID 21145461, 31253590]; COPS6 (IntAct/BioGRID) [PMID 19295130, 21145461, 31253590]; COPS7A (BioGRID) [PMID 31253590]; COPS7B (BioGRID) [PMID 31253590]; COPS8 (BioGRID) [PMID 31253590]; COQ8A (IntAct/BioGRID) [PMID 32707033]; CORO7 (IntAct/BioGRID) [PMID 21130766]; CSDE1 (BioGRID) [PMID 35831314]; CSNK1E (IntAct/BioGRID) [PMID 23455922]; CSPG5 (HPRD) [PMID 12559969]; CSTA (BioGRID) [PMID 24981860]; CTBP1 (IntAct) [PMID 31041561]; CTNNA1 (BioGRID) [PMID 35831314]; CTPS2 (BioGRID) [PMID 35831314]; CTR9 (IntAct/BioGRID) [PMID 24981860, 26496610, 31253590]; CUL2 (IntAct/DIP/BioGRID/HPRD) [PMID 7660130, 9122164, 11384984, 12048197, 12149480, 15601820 and 13 more]; CUL3 (IntAct/BioGRID) [PMID 21145461, 35563538]; CUL4A (BioGRID) [PMID 30945288]; CUL5 (IntAct/DIP/BioGRID/HPRD) [PMID 11384984, 14564014, 14960280, 15574593, 16530799, 17351129 and 16 more].
ELOB interacts with DCAF11 (BioGRID) [PMID 31253590]; DCUN1D1 (IntAct/BioGRID) [PMID 21145461]; DCUN1D2 (BioGRID) [PMID 26906416]; DCUN1D3 (BioGRID) [PMID 26906416]; DDB1 (BioGRID) [PMID 35271311]; DDRGK1 (BioGRID) [PMID 32807901]; DHX15 (BioGRID) [PMID 35831314]; DIAPH2 (BioGRID) [PMID 31253590]; DIO2 (BioGRID) [PMID 15965468]; DNAH12 (BioGRID) [PMID 24337577]; DRG1 (BioGRID) [PMID 33957083]; DYNC1H1 (BioGRID) [PMID 35831314]; DYNC1LI1 (BioGRID) [PMID 28718761]; DYNC1LI2 (BioGRID) [PMID 28718761]; DYNLL2 (BioGRID) [PMID 35271311]; EFTUD2 (BioGRID) [PMID 28515276]; EGLN3 (BioGRID) [PMID 26972000]; ELOA (BioGRID/HPRD) [PMID 7660122, 7660129, 10692460, 11384984, 12048197, 18187417 and 3 more]; ELOA2 (BioGRID/HPRD) [PMID 10692460]; ELOC (BIND/IntAct/DIP/BioGRID/HPRD) [PMID 7660129, 7660130, 9122164, 9447969, 10205047, 10224134 and 36 more]; EPAS1 (IntAct/BioGRID) [PMID 23275444, 24981860]; EPOP (IntAct/BioGRID) [PMID 27705803, 31253590]; EPOR (BioGRID) [PMID 26846855]; EPRS1 (BioGRID) [PMID 22863883]; ESR1 (IntAct/BioGRID) [PMID 31527615].
ELOB interacts with EZH2 (BioGRID) [PMID 27634302, 31253590]; FAM50A (BioGRID) [PMID 26344197]; FBL (IntAct/BioGRID) [PMID 29568061]; FEM1A (BioGRID) [PMID 31253590, 33961781]; FEM1B (IntAct/BioGRID) [PMID 15601820, 18187417, 31253590]; FEM1C (BioGRID) [PMID 31253590]; FERMT1 (BioGRID) [PMID 26344197]; FHIP2A (IntAct) [PMID 34882091]; FSD1L (BioGRID) [PMID 31253590]; FZR1 (BioGRID) [PMID 33306668]; GABPA (BioGRID) [PMID 31253590]; GCH1 (IntAct/BioGRID) [PMID 30833792]; GHR (BioGRID) [PMID 25505247]; GLMN (BioGRID) [PMID 35831314]; GLS (BioGRID) [PMID 31253590]; GPS1 (BioGRID) [PMID 31253590, 31444342]; GSPT1 (BioGRID) [PMID 35831314]; GTF2I (BioGRID) [PMID 35831314]; H4C1 (BioGRID) [PMID 30804502]; H4C11 (BioGRID) [PMID 30804502]; H4C12 (BioGRID) [PMID 30804502]; H4C13 (BioGRID) [PMID 30804502]; H4C14 (BioGRID) [PMID 30804502]; H4C15 (BioGRID) [PMID 30804502]; H4C16 (BioGRID) [PMID 30804502].
ELOB interacts with H4C2 (BioGRID) [PMID 30804502]; H4C3 (BioGRID) [PMID 30804502]; H4C4 (BioGRID) [PMID 30804502]; H4C5 (BioGRID) [PMID 30804502]; H4C6 (BioGRID) [PMID 30804502]; H4C8 (BioGRID) [PMID 30804502]; H4C9 (BioGRID) [PMID 30804502]; HERC5 (BioGRID) [PMID 34147029]; HIF1A (IntAct/BioGRID) [PMID 12004076, 12050673, 17353276, 18323857, 19940151, 23401859 and 1 more]; HIF1AN (IntAct/BioGRID) [PMID 26972000]; HMGCR (BioGRID) [PMID 31253590]; HSPA4L (BioGRID) [PMID 35831314]; HSPH1 (BioGRID) [PMID 35831314]; IKZF1 (BioGRID) [PMID 35583604]; IKZF3 (BioGRID) [PMID 35583604]; IMMP1L (IntAct/BioGRID) [PMID 31617661]; IMMP2L (IntAct/BioGRID) [PMID 31617661]; IMPDH2 (BioGRID) [PMID 35831314]; INTU (IntAct/BioGRID) [PMID 27173435]; IPO5 (BioGRID) [PMID 35831314]; ITFG1 (BioGRID) [PMID 25437307]; ITK (BioGRID) [PMID 31253590]; JUN (IntAct) [PMID 25609649]; KATNIP (IntAct) [PMID 26714646]; KIF5B (BioGRID) [PMID 35831314].
ELOB interacts with KLC1 (BioGRID) [PMID 35831314]; KLF4 (BioGRID) [PMID 22284679]; KLHDC1 (BioGRID) [PMID 31253590]; KLHDC10 (BioGRID) [PMID 31253590]; KLHDC2 (IntAct/BioGRID) [PMID 18187417, 28514442, 31253590, 33961781]; KLHDC3 (IntAct/BioGRID) [PMID 18187417, 21145461, 31253590, 35468939]; KLHL25 (BioGRID) [PMID 31253590]; KMT2A (BioGRID) [PMID 22174154]; KYAT3 (BioGRID) [PMID 31253590]; LAGE3 (BioGRID) [PMID 22912744, 35831314]; LARP1 (BioGRID) [PMID 35831314]; LARS1 (BioGRID) [PMID 22863883]; LDHD (IntAct/BioGRID) [PMID 26496610]; LEO1 (BioGRID) [PMID 31253590]; LGALS4 (BioGRID) [PMID 7660122, 9122164]; LRR1 (IntAct/BioGRID) [PMID 15601820, 19295130, 31253590]; LRRC14 (IntAct/BioGRID) [PMID 19295130, 21145461, 31253590]; LRRC28 (BioGRID) [PMID 31253590]; LRRC41 (BioGRID) [PMID 18187417, 31253590]; LRRC42 (BioGRID) [PMID 31253590]; LRRC47 (BioGRID) [PMID 22863883]; LRRC58 (BioGRID) [PMID 31253590]; MAD2L2 (IntAct/BioGRID) [PMID 29656893]; MAP1LC3B (BioGRID) [PMID 31006538]; MAP1S (IntAct) [PMID 19027008].
ELOB interacts with MAPT (IntAct) [PMID 35063084]; MARCKS (BioGRID) [PMID 35831314]; MARF1 (BioGRID) [PMID 31253590]; MAST1 (IntAct/BioGRID) [PMID 32707033]; MCM2 (BioGRID) [PMID 25963833]; MCM3 (BioGRID) [PMID 35831314]; MCMBP (BioGRID) [PMID 35831314]; MED8 (IntAct/BioGRID/HPRD) [PMID 12149480]; METTL14 (IntAct/BioGRID) [PMID 29507755]; METTL25B (BioGRID) [PMID 31253590]; METTL3 (IntAct/BioGRID) [PMID 29507755]; MLH1 (BioGRID) [PMID 31253590]; MOB3C (BioGRID) [PMID 37536630]; MRPL53 (IntAct/BioGRID) [PMID 32296183]; MTCH1 (BioGRID) [PMID 32877691]; MTFR1L (BioGRID) [PMID 31253590]; MYBBP1A (BioGRID) [PMID 21386990]; MYC (BioGRID) [PMID 32140074, 35013218]; MYCN (BioGRID) [PMID 35013218]; NAA40 (BioGRID) [PMID 33916271]; NAPA (IntAct/BioGRID) [PMID 30833792, 35831314]; NEDD8 (IntAct/BioGRID) [PMID 16503656, 21145461, 31253590]; NEURL2 (HPRD) [PMID 14960280]; NFKB1 (BioGRID) [PMID 27609421]; NINL (BioGRID) [PMID 26485645].
ELOB interacts with NLRC3 (BioGRID) [PMID 31253590]; NOS2 (BioGRID) [PMID 23438482]; NR2C2 (BioGRID) [PMID 30463901]; NRBP1 (IntAct/BioGRID) [PMID 18187417, 31253590, 32160551, 32707033, 33961781, 35271311]; NRBP2 (IntAct/BioGRID) [PMID 31253590, 32707033]; ORC1 (IntAct/BioGRID) [PMID 26496610]; OSBP (BioGRID) [PMID 35831314]; OSGEP (BioGRID) [PMID 22912744, 35831314]; OTUB1 (BioGRID) [PMID 35831314]; OTUD6B (BioGRID) [PMID 32328410]; OXSR1 (BioGRID) [PMID 31253590]; PAK4 (IntAct/BioGRID) [PMID 32707033]; PAN2 (IntAct/BioGRID) [PMID 19615732]; PBK (BioGRID) [PMID 35831314]; PCBP1 (BioGRID) [PMID 27684187]; PCMTD1 (BioGRID) [PMID 31253590]; PCMTD2 (BioGRID) [PMID 18187417, 31253590]; PCNA (BioGRID) [PMID 35831314]; PDIA3 (BioGRID) [PMID 35831314]; PDLIM7 (IntAct/BioGRID) [PMID 26496610]; PEPD (BioGRID) [PMID 35831314]; PFDN5 (BioGRID) [PMID 17786314]; PIH1D1 (BioGRID) [PMID 28515276]; PLEKHA4 (BioGRID) [PMID 31091453]; PPP1CA (BioGRID) [PMID 35831314].
ELOB interacts with PPP1CB (BioGRID) [PMID 35831314]; PRAME (IntAct/BioGRID) [PMID 21822215, 22912744, 23460923, 31253590]; PRAMEF2 (BioGRID) [PMID 34593639]; PRKAR1A (BioGRID) [PMID 35831314]; PRKN (BioGRID) [PMID 32929329]; PRNP (IntAct/BioGRID) [PMID 29791485]; PRPF8 (BioGRID) [PMID 28515276]; PSAP (BioGRID) [PMID 35831314]; PSMC5 (BioGRID) [PMID 35831314]; PSMD11 (BioGRID) [PMID 35831314]; PSMD13 (BioGRID) [PMID 35831314]; PSMD14 (BioGRID) [PMID 30745168, 35831314]; PSMD6 (BioGRID) [PMID 35831314]; PSME1 (BioGRID) [PMID 35831314]; PTCH1 (BioGRID) [PMID 26885983]; PTOV1 (BioGRID) [PMID 31253590]; RAB40A (BioGRID) [PMID 33961781]; RAB40B (BioGRID) [PMID 18187417, 33961781, 33999101, 34453716]; RAB40C (IntAct/BioGRID) [PMID 15601820, 31253590, 33961781, 35512830]; RACK1 (BioGRID) [PMID 17244529]; RAD50 (BioGRID) [PMID 35831314]; RBM3 (BioGRID) [PMID 26472337]; RBX1 (IntAct/BioGRID/HPRD) [PMID 11384984, 12048197, 12149480, 14960280, 16503656, 31253590 and 3 more]; RC3H2 (BioGRID) [PMID 30209976]; RECQL4 (BioGRID) [PMID 29229926].
ELOB interacts with RGMA (IntAct/BioGRID) [PMID 26496610]; RHOA (IntAct/BioGRID) [PMID 31980649]; RICTOR (BioGRID) [PMID 35973513]; RIGI (BioGRID) [PMID 32513696]; RIN3 (IntAct/BioGRID) [PMID 32552912]; RNF113A (BioGRID) [PMID 35819319]; RNF187 (BioGRID) [PMID 31253590]; RNF213 (IntAct/BioGRID) [PMID 30833792]; RNF40 (BioGRID) [PMID 35831314]; RNF7 (BioGRID) [PMID 23333304, 24438103, 31253590, 33961781, 35831314]; RPS20 (BioGRID) [PMID 35831314]; RSAD1 (BioGRID) [PMID 31253590]; RYBP (IntAct/BioGRID) [PMID 34316702]; S100A2 (BioGRID) [PMID 35831314]; S100A8 (BioGRID) [PMID 24981860]; SAP130 (BioGRID) [PMID 18173839]; SEC24A (HPRD) [PMID 17304241]; SEC31A (BioGRID) [PMID 26344197]; SEPTIN9 (BioGRID) [PMID 35831314]; SETMAR (IntAct/BioGRID) [PMID 24981860]; SHLD3 (IntAct) [PMID 29656893]; SKIC8 (BioGRID) [PMID 31253590]; SLC33A1 (IntAct/BioGRID) [PMID 26496610]; SLC35A4 (BioGRID) [PMID 31253590]; SLC3A2 (BioGRID) [PMID 31253590].
ELOB interacts with SLC7A5 (BioGRID) [PMID 31253590]; SLK (BioGRID) [PMID 35831314]; SMS (BioGRID) [PMID 35831314]; SOCS1 (IntAct/BioGRID/HPRD) [PMID 10051596, 11384984, 21119685, 29991678, 31980649]; SOCS2 (IntAct/DIP/BioGRID) [PMID 16675548, 21980433, 23333304, 28883622, 30166453, 31253590 and 1 more]; SOCS3 (IntAct/BioGRID/HPRD) [PMID 10051596, 15601820, 16007195, 17135358, 30166453, 33961781]; SOCS4 (IntAct/DIP/BioGRID) [PMID 17997974, 23990909]; SOCS6 (BioGRID) [PMID 12052866, 21030588, 28883622, 31253590, 33961781]; SOCS7 (BioGRID) [PMID 31253590]; SPSB1 (IntAct/BioGRID) [PMID 15601820, 31253590]; SPSB2 (IntAct/BioGRID) [PMID 15601820, 31253590, 33961781]; SPSB3 (BioGRID) [PMID 31253590]; SPSB4 (IntAct/BioGRID) [PMID 15601820, 28931592, 33961781]; SQSTM1 (BioGRID) [PMID 26743088]; SRC (IntAct/BioGRID) [PMID 31980649]; SRSF3 (BioGRID) [PMID 35831314]; ST13 (BioGRID) [PMID 35831314]; STAT2 (BioGRID) [PMID 35831314]; SUGT1 (BioGRID) [PMID 31253590]; SUZ12 (BioGRID) [PMID 31253590]; TAGLN (IntAct) [PMID 32774160]; TET2 (BioGRID) [PMID 29735542]; TFAP4 (BioGRID) [PMID 31253590]; TNIP2 (BioGRID) [PMID 27609421]; TNNI3K (IntAct/BioGRID) [PMID 32707033].
ELOB interacts with TP53BP1 (IntAct/BioGRID) [PMID 29656893]; TRIM14 (BioGRID) [PMID 29053956]; TRIM28 (BioGRID) [PMID 35831314]; TRIM33 (BioGRID) [PMID 35831314]; TRIM44 (BioGRID) [PMID 31253590]; TRIM67 (BioGRID) [PMID 36215168]; TRIP4 (BioGRID) [PMID 27684187]; TSC22D1 (IntAct/BioGRID) [PMID 17353931, 31253590]; TSC22D2 (BioGRID) [PMID 31253590]; TSC22D4 (BioGRID) [PMID 31253590]; TSFM (HPRD) [PMID 11384984]; TSN (BioGRID) [PMID 35831314]; TULP4 (BioGRID) [PMID 31253590]; UBC (BioGRID) [PMID 27182664]; UBE2M (BioGRID) [PMID 28581483, 31253590]; UBXN7 (IntAct/BioGRID) [PMID 18775313]; USP11 (IntAct/BioGRID) [PMID 26496610]; USP33 (BioGRID) [PMID 19706539]; VHL (BIND/IntAct/DIP/BioGRID/HPRD) [PMID 7660122, 7660130, 9122164, 9751722, 10205047, 10449727 and 42 more]; WARS1 (BioGRID) [PMID 35831314]; WSB1 (BioGRID/HPRD) [PMID 11384984, 18187417, 31253590]; WSB2 (BioGRID) [PMID 31253590, 33961781]; WWP2 (BioGRID) [PMID 31048545]; YAF2 (BioGRID) [PMID 27684187]; ZBTB49 (BioGRID) [PMID 31253590].
ELOB interacts with ZC4H2 (BioGRID) [PMID 31253590]; ZDHHC5 (IntAct) [PMID 31402609]; ZEB1 (BioGRID) [PMID 31253590]; ZER1 (IntAct/BioGRID) [PMID 17304241, 18187417, 31253590]; ZRANB1 (BioGRID) [PMID 33853758, 35944360]; ZSWIM4 (BioGRID) [PMID 31253590]; ZSWIM6 (BioGRID) [PMID 31253590]; ZSWIM8 (BioGRID) [PMID 31253590, 33184234]; ZYG11B (BioGRID) [PMID 17304241, 31253590].
ELOB is in a complex with APPBP2 (IntAct) [PMID 14681455, 22649776, 27222660, 32627813, 35978186]; ASB1 (CORUM) [PMID 16325183]; ASB12 (CORUM) [PMID 16325183]; ASB2 (CORUM) [PMID 16325183]; ASB6 (CORUM) [PMID 16325183]; ASB7 (CORUM) [PMID 16325183]; ASB9 (CORUM) [PMID 23837592]; CUL2 (IntAct/CORUM) [PMID 9122164, 10535940, 14681455, 15601820, 21822215, 22649776 and 15 more]; CUL5 (CORUM) [PMID 15965468, 16325183, 23837592]; ELOC (IntAct/CORUM) [PMID 9122164, 10535940, 11739384, 12004076, 14681455, 15601820 and 20 more]; FEM1A (IntAct) [PMID 14681455, 22649776, 27222660, 33398168]; FEM1B (IntAct) [PMID 14681455, 15601820, 29779948, 32627813, 33398168]; FEM1C (IntAct) [PMID 14681455, 22649776, 27222660, 29779948, 33398170]; HIF1A (CORUM) [PMID 12004076]; KLHDC10 (IntAct) [PMID 14681455, 22649776, 29779948, 32627813, 33909987]; KLHDC2 (IntAct) [PMID 14681455, 22649776, 27222660, 29779948, 32627813]; KLHDC3 (IntAct) [PMID 14681455, 22649776, 27222660, 34743205]; LAGE3 (CORUM) [PMID 22912744]; LRR1 (IntAct) [PMID 14681455, 15601820, 22649776, 27222660, 34700328]; OSGEP (CORUM) [PMID 22912744]; PRAME (IntAct/CORUM) [PMID 14681455, 21822215, 22649776, 22912744, 23460923, 27222660]; RBX1 (IntAct/CORUM) [PMID 10535940, 14681455, 15601820, 15965468, 21822215, 22649776 and 15 more]; RNF7 (CORUM) [PMID 16325183]; USP33 (CORUM) [PMID 11739384]; VHL (IntAct/CORUM) [PMID 9122164, 10535940, 11739384, 12004076, 14681455, 15601820 and 4 more].
ELOB is in a complex with WSB1 (CORUM) [PMID 15965468]; ZER1 (IntAct) [PMID 14681455, 22649776, 27222660, 31273098, 34214466]; ZYG11B (IntAct) [PMID 14681455, 22649776, 27222660, 31273098, 32627813, 34214466].